# Endometrial cancer

Organism: Homo sapiens
Source: miEAA, MNDR precursor

microRNAs (525):
hsa-mir-98, hsa-mir-3148, hsa-mir-526b, hsa-mir-378d-2, hsa-mir-660, hsa-mir-874, hsa-mir-595, hsa-mir-501, hsa-mir-1469, hsa-mir-561, hsa-mir-185, hsa-mir-19b-1, hsa-mir-519a-2, hsa-mir-520e, hsa-mir-3130-1, hsa-mir-448, hsa-mir-521-1, hsa-mir-425, hsa-mir-7-2, hsa-mir-151b, hsa-mir-362, hsa-mir-3130-2, hsa-mir-1323, hsa-mir-32, hsa-mir-1827,
hsa-mir-101-2, hsa-mir-374a, hsa-mir-431, hsa-mir-520d, hsa-mir-499b, hsa-mir-1293, hsa-mir-1233-2, hsa-mir-103b-2, hsa-mir-382, hsa-mir-199a-1, hsa-mir-1302-4, hsa-mir-338, hsa-mir-195, hsa-mir-323b, hsa-mir-26a-2, hsa-mir-526a-1, hsa-mir-128-1, hsa-mir-105-2, hsa-mir-183, hsa-mir-767, hsa-mir-106a, hsa-mir-27b, hsa-mir-659, hsa-mir-9-2, hsa-mir-33a,
hsa-mir-1227, hsa-mir-297, hsa-mir-1299, hsa-mir-605, hsa-mir-103a-2, hsa-mir-1303, hsa-mir-933, hsa-mir-2110, hsa-mir-99b, hsa-let-7b, hsa-mir-199b, hsa-mir-149, hsa-mir-513b, hsa-mir-515-1, hsa-mir-583, hsa-mir-944, hsa-mir-614, hsa-mir-141, hsa-mir-202, hsa-mir-129-1, hsa-mir-3179-2, hsa-mir-20a, hsa-mir-629, hsa-mir-302d, hsa-mir-488,
hsa-mir-1285-2, hsa-mir-214, hsa-mir-1271, hsa-mir-520g, hsa-mir-1207, hsa-mir-1275, hsa-mir-200b, hsa-mir-138-2, hsa-mir-106b, hsa-mir-495, hsa-mir-612, hsa-mir-194-2, hsa-mir-124-3, hsa-mir-941-4, hsa-mir-101-1, hsa-mir-19b-2, hsa-mir-1245a, hsa-mir-873, hsa-mir-381, hsa-mir-489, hsa-mir-378c, hsa-mir-638, hsa-mir-1233-1, hsa-mir-1202, hsa-let-7i,
hsa-mir-633, hsa-mir-506, hsa-mir-449b, hsa-mir-196a-2, hsa-mir-105-1, hsa-mir-575, hsa-mir-493, hsa-mir-16-1, hsa-mir-765, hsa-mir-302b, hsa-mir-34a, hsa-mir-372, hsa-mir-302f, hsa-mir-449a, hsa-mir-514a-1, hsa-mir-518a-1, hsa-mir-450a-2, hsa-mir-617, hsa-mir-1302-7, hsa-mir-485, hsa-mir-1302-1, hsa-mir-671, hsa-mir-599, hsa-mir-193a, hsa-mir-215,
hsa-mir-139, hsa-mir-1183, hsa-mir-129-2, hsa-mir-19a, hsa-mir-630, hsa-mir-144, hsa-mir-20b, hsa-mir-384, hsa-mir-1302-3, hsa-mir-15a, hsa-mir-210, hsa-mir-200a, hsa-mir-509-3, hsa-mir-7-3, hsa-mir-329-2, hsa-mir-378a, hsa-mir-142, hsa-mir-146b, hsa-mir-197, hsa-mir-378b, hsa-mir-23b, hsa-mir-766, hsa-mir-526a-2, hsa-mir-135a-1, hsa-mir-302a,
hsa-mir-516a-2, hsa-mir-658, hsa-mir-365a, hsa-mir-330, hsa-mir-125b-2, hsa-mir-610, hsa-let-7a-1, hsa-mir-153-1, hsa-mir-941-1, hsa-mir-96, hsa-mir-339, hsa-mir-25, hsa-mir-492, hsa-let-7a-3, hsa-mir-593, hsa-mir-325, hsa-mir-557, hsa-mir-524, hsa-mir-370, hsa-mir-3179-1, hsa-mir-17, hsa-mir-103a-1, hsa-mir-3151, hsa-mir-193b, hsa-let-7a-2,
hsa-mir-30a, hsa-mir-22, hsa-mir-571, hsa-mir-567, hsa-mir-145, hsa-mir-154, hsa-mir-188, hsa-mir-376b, hsa-mir-548d-1, hsa-mir-27a, hsa-mir-650, hsa-mir-451b, hsa-mir-1909, hsa-mir-216a, hsa-mir-760, hsa-mir-378f, hsa-mir-3179-3, hsa-mir-328, hsa-mir-520h, hsa-mir-514a-2, hsa-mir-377, hsa-mir-29b-2, hsa-mir-1302-2, hsa-mir-148b, hsa-mir-130b,
hsa-mir-519e, hsa-mir-92a-1, hsa-mir-548a-3, hsa-mir-124-1, hsa-mir-1305, hsa-mir-628, hsa-mir-337, hsa-mir-509-1, hsa-mir-378h, hsa-mir-675, hsa-mir-592, hsa-mir-346, hsa-mir-520c, hsa-mir-1915, hsa-mir-137, hsa-mir-484, hsa-mir-520f, hsa-mir-711, hsa-mir-298, hsa-mir-1297, hsa-mir-181d, hsa-mir-1245b, hsa-mir-155, hsa-mir-196a-1, hsa-mir-421,
hsa-mir-135a-2, hsa-mir-224, hsa-mir-603, hsa-mir-320b-1, hsa-mir-640, hsa-mir-4306, hsa-mir-504, hsa-mir-424, hsa-mir-300, hsa-let-7d, hsa-mir-1302-8, hsa-mir-323a, hsa-mir-3186, hsa-mir-340, hsa-mir-648, hsa-mir-564, hsa-mir-33b, hsa-mir-24-1, hsa-mir-655, hsa-mir-4257, hsa-mir-637, hsa-mir-577, hsa-mir-517c, hsa-mir-10b, hsa-mir-1302-6,
hsa-mir-512-2, hsa-mir-450a-1, hsa-mir-320c-1, hsa-mir-487a, hsa-mir-34b, hsa-mir-1286, hsa-mir-548c, hsa-mir-15b, hsa-mir-151a, hsa-mir-452, hsa-mir-30d, hsa-mir-135b, hsa-mir-602, hsa-mir-345, hsa-mir-153-2, hsa-mir-548d-2, hsa-mir-514a-3, hsa-mir-744, hsa-mir-510, hsa-mir-518f, hsa-mir-519b, hsa-mir-523, hsa-mir-181b-1, hsa-mir-379, hsa-mir-147a,
hsa-mir-663a, hsa-mir-186, hsa-mir-181c, hsa-mir-138-1, hsa-mir-331, hsa-mir-497, hsa-mir-509-2, hsa-mir-92a-2, hsa-mir-1229, hsa-mir-449c, hsa-mir-130a, hsa-let-7e, hsa-mir-518e, hsa-mir-647, hsa-mir-9-3, hsa-mir-30e, hsa-mir-125b-1, hsa-mir-378g, hsa-mir-301a, hsa-mir-376a-2, hsa-mir-222, hsa-mir-2355, hsa-mir-208a, hsa-mir-409, hsa-mir-590,
hsa-mir-513a-2, hsa-mir-302e, hsa-let-7c, hsa-mir-326, hsa-mir-212, hsa-mir-551a, hsa-mir-525, hsa-mir-136, hsa-mir-487b, hsa-mir-584, hsa-mir-373, hsa-mir-1179, hsa-mir-500b, hsa-mir-205, hsa-mir-30c-2, hsa-mir-125a, hsa-mir-122, hsa-mir-148a, hsa-mir-544a, hsa-mir-204, hsa-mir-1260a, hsa-mir-182, hsa-mir-548b, hsa-mir-92b, hsa-mir-518c,
hsa-mir-642b, hsa-mir-24-2, hsa-mir-184, hsa-mir-522, hsa-mir-7-1, hsa-mir-299, hsa-mir-128-2, hsa-mir-1249, hsa-mir-191, hsa-mir-376a-1, hsa-mir-296, hsa-mir-18b, hsa-mir-1296, hsa-mir-1322, hsa-mir-1302-5, hsa-mir-28, hsa-mir-532, hsa-mir-190a, hsa-mir-494, hsa-mir-100, hsa-mir-320d-1, hsa-mir-200c, hsa-mir-1-1, hsa-mir-411, hsa-mir-527,
hsa-mir-335, hsa-mir-1246, hsa-mir-513c, hsa-mir-133a-1, hsa-mir-16-2, hsa-mir-1256, hsa-mir-432, hsa-mir-542, hsa-mir-642a, hsa-mir-320c-2, hsa-mir-520b, hsa-mir-29c, hsa-mir-192, hsa-mir-99a, hsa-mir-491, hsa-mir-518a-2, hsa-mir-596, hsa-mir-624, hsa-mir-550b-2, hsa-mir-885, hsa-mir-512-1, hsa-mir-517a, hsa-mir-378i, hsa-mir-320a, hsa-mir-23a,
hsa-mir-646, hsa-mir-455, hsa-mir-30c-1, hsa-mir-543, hsa-mir-550b-1, hsa-mir-507, hsa-mir-140, hsa-mir-1266, hsa-mir-621, hsa-let-7f-1, hsa-mir-365b, hsa-mir-663b, hsa-mir-1285-1, hsa-mir-9-1, hsa-mir-498, hsa-mir-718, hsa-mir-371a, hsa-mir-500a, hsa-mir-625, hsa-mir-574, hsa-mir-216b, hsa-mir-1258, hsa-mir-21, hsa-mir-103b-1, hsa-mir-302c,
hsa-mir-329-1, hsa-mir-450b, hsa-mir-591, hsa-mir-324, hsa-mir-181a-2, hsa-mir-758, hsa-mir-369, hsa-mir-320b-2, hsa-mir-572, hsa-mir-1290, hsa-mir-490, hsa-mir-150, hsa-mir-616, hsa-mir-208b, hsa-mir-519c, hsa-mir-615, hsa-mir-3196, hsa-mir-518b, hsa-mir-3940, hsa-mir-513a-1, hsa-mir-95, hsa-mir-661, hsa-mir-433, hsa-mir-516a-1, hsa-mir-519d,
hsa-mir-29a, hsa-mir-941-3, hsa-mir-361, hsa-mir-608, hsa-mir-548a-1, hsa-mir-516b-1, hsa-mir-938, hsa-mir-519a-1, hsa-mir-1231, hsa-mir-544b, hsa-mir-1-2, hsa-mir-1234, hsa-mir-218-1, hsa-mir-1301, hsa-mir-134, hsa-mir-147b, hsa-mir-181a-1, hsa-mir-451a, hsa-mir-342, hsa-mir-539, hsa-mir-1471, hsa-mir-378e, hsa-mir-652, hsa-mir-601, hsa-mir-423,
hsa-mir-198, hsa-mir-30b, hsa-mir-922, hsa-mir-483, hsa-mir-29b-1, hsa-mir-569, hsa-mir-383, hsa-mir-143, hsa-mir-190b, hsa-mir-1181, hsa-mir-429, hsa-mir-133a-2, hsa-mir-146a, hsa-mir-18a, hsa-mir-598, hsa-mir-505, hsa-mir-26b, hsa-mir-301b, hsa-mir-376c, hsa-mir-521-2, hsa-mir-194-1, hsa-mir-622, hsa-mir-93, hsa-mir-508, hsa-mir-515-2,
hsa-mir-378d-1, hsa-mir-221, hsa-mir-668, hsa-mir-552, hsa-mir-223, hsa-mir-320e, hsa-mir-3163, hsa-mir-211, hsa-mir-636, hsa-mir-124-2, hsa-mir-516b-2, hsa-mir-1273c, hsa-mir-26a-1, hsa-mir-942, hsa-let-7g, hsa-mir-548a-2, hsa-mir-550a-3, hsa-mir-126, hsa-mir-218-2, hsa-mir-1224, hsa-mir-657, hsa-mir-499a, hsa-mir-363, hsa-mir-127, hsa-mir-196b,
hsa-mir-503, hsa-mir-410, hsa-mir-367, hsa-mir-374b, hsa-mir-199a-2, hsa-mir-502, hsa-mir-2861, hsa-mir-181b-2, hsa-mir-187, hsa-mir-10a, hsa-mir-1228, hsa-let-7f-2, hsa-mir-570, hsa-mir-550a-1, hsa-mir-217, hsa-mir-320d-2, hsa-mir-34c, hsa-mir-550a-2, hsa-mir-454, hsa-mir-632, hsa-mir-708, hsa-mir-152, hsa-mir-422a, hsa-mir-520a, hsa-mir-132
